# CASK-AS1

Organism: Homo sapiens
Source: miEAA, NPInter mature

microRNAs (9):
hsa-miR-374b-3p, hsa-miR-362-5p, hsa-miR-185-3p, hsa-miR-144-3p, hsa-miR-369-3p, hsa-miR-363-5p, hsa-miR-374a-3p, hsa-miR-4644, hsa-miR-329-3p
